Organism: Homo sapiens
Source: Enrichr library ARCHS4 TFs Coexp
Set type: genes whose expression correlates most with the named gene across public RNA-seq samples
Resource: http://amp.pharm.mssm.edu/archs4

Genes (299):
LTBP3, NR2C2, RPS26P8, PRR12, ZSWIM8, MYO1C, BAHCC1, ILF3, RP11-1212A22.1, ACTN4, POGLUT3, EEF2, MAPK8IP3, HDAC7, UBR4, TNRC18, CCDC188, INO80E, PTOV1, SPATA20, FZD1, LMNB2, MEX3B, FHOD1, AC213203.1,
HOXD4, CLASRP, HOXD11, MAST2, INTS3, WASH5P, CIZ1, ZMIZ1, AKT2, HS2ST1, BAZ2A, RHBDF1, SNRNP70, KDM5C, PKD1P1, HOXC6, AKT1, RP11-100G15.12, SF1, PRPF8, KLHL17, ARHGDIA, PCBP2, RAI1, TPT1,
GSE1, AC009336.19, RBPMS, HMCN2, SRRM2, DDX17, ARHGAP33, IRF2BP2, FDXR, MGAT4B, MLXIP, FBXL19, TRRAP, NUP214, SF3A2, ZNF664, RTEL1-TNFRSF6B, HOXD8, SUPT6H, ACAP3, BTBD2, ADAMTSL1, AKAP8L, PTBP1, INTS1,
TAOK2, RUSF1, SPEN, SYMPK, SCAF1, DMPK, ARFGAP1, RERE, ATN1, RP11-1H15.1, HOXD10, AC130709.1, IGSF9, SFPQ, GOLGA2P7, HOXA5, MLLT6, HOXC5, MED15, MAN2C1, RPL4, ARHGAP35, SERPINB6, PRRC2B, SH3PXD2A,
ARHGEF17, REXO1, LENG8, DVL3, DNM2, WHRN, OR7E126P, HS6ST1, POU2AF1, POM121, OGT, LBX1, YAP1, EME2, IQGAP3, MTA1, TRIM17, TMEM259, FBRSL1, PKD1, ABL1, FTLP12, PHF2, POM121C, ZNF768,
HOXD3, POLR2A, HNRNPUL1, GOLGA8A, SZRD1, HERC2P2, HOXA9, LZTS2, SEC16A, CAPNS1, CNOT3, ZNF646, ASXL1, ZNF598, CPSF7, RP11-274B21.2, HOXB7, PRKCSH, TUBGCP6, AGO2, CAPN15, NSD2, MYO15B, TAF15, TSC2,
PPP1R9B, CERKL, ADAMTS14, SRCAP, SETD1A, WIZ, ABCC1, TBC1D2B, NPIPA1, RP11-5A19.5, ANKRD52, ANAPC2, PKD1P6, MACROH2A1, HOXA4, SLC25A29, LDB1, STRN4, PAX2, HOXC10, H1-10, RPS4X, GIGYF1, MAML1, POLE,
RP6-24A23.6, KMT2B, ZBTB12, ZNF703, KDELR1, POFUT2, CARM1, SYNGAP1, FAM193B, MCM3AP, CSNK1E, ZNF512B, NEURL4, WDR90, DYNLT5, INPPL1, MICAL3, U2AF2, GTPBP6, SCRIB, KIRREL1, PTK7, DDX11, SUN1, FKBP10,
ZDHHC8, HOXB9, FZR1, CDH24, SORBS3, RPL23AP42, MPRIP, WDTC1, RABL6, KHSRP, MEOX2, MXRA8, BRD2, HOXA2, PILRB, SELENON, PBX2, ADGRA2, PPP1R12C, NCOR2, MAZ, OR7E46P, AC018442.1, TRIOBP, ZNF513,
LMNTD2, GANAB, HOXA6, CNTROB, MBD6, CIC, CRAMP1, SIX1, ACIN1, MDC1, RNF40, VPS4A, CHD3, SH3BP4, MTCL2, CCDC187, SUPT5H, PRRC2A, ALDH1A2, HERC2, HOXB4, ZMIZ2, ARGLU1, NUMA1, HNRNPL,
FUS, SLFNL1, HOXC8, ZFP91, DDX39B, CICP14, HUWE1, FBRS, LENG1, HOXA3, RP11-958N24.1, ATXN2L, FAM27E3, BCOR, HCFC1, CPSF1, ARMC5, CEP164, ERF, UBTF, PKN3, HOXB2, ODF2, SCARF2, NOP53,
LTBP4, ACKR5, SAMD4B, MED12, NEURL1B, TBX2, HOXA10, PLXNB2, CCNL2, HOXB5, ZC3H7B, GOLGA8K, TCF21, SRRT, TSSK3, AP2A1, HOXB8, HOXC4, FOXP4, HOXD9, KMT2D, AC013399.3, INSRR, FOXC1

Gene list: HOXB3 human tf ARCHS4 coexpression
